Organism: Homo sapiens
Source: miEAA, miRPathDB GO Biological process mature

microRNAs (1):
- hsa-miR-9-3p

microRNA set: positive regulation of macrophage migration
